# X-linked panhypopituitarism

Organism: Caenorhabditis elegans
Source: Alliance of Genome Resources disease annotations
Evidence codes: IEA electronic annotation

A combined pituitary hormone deficiency that has material basis in duplications in the SOX3 gene on chromosome Xq27.1.

Associated genes (1):
- sox-2 (HMG box domain-containing protein;Transcription factor sox-2): implicated via orthology, IEA based on SOX3 (Hsa)

Identifier: DOID:0111779
Synonyms: PHPX; pituitary dwarfism IV
Parent terms: is a X-linked monogenic disease; is a combined pituitary hormone deficiency
